Structure: axis
Species: Danio rerio
Database: Alliance of Genome Resources curated wild-type expression
Description: Organism subdivision running along the rostral-caudal axis of the early embryo.
Identifier: ZFA:0000092
Synonyms: midline
Parent terms: is a organism subdivision
Aspect: zebrafish anatomy

Genes expressed here (332):
- ackr3b: (Segmentation:5-9 somites, RNA in situ) PMID:22791893
- aclya: (Segmentation:1-4 somites, RNA in situ); (Segmentation:5-9 somites, RNA in situ); 1 more
- adipoqa: (Segmentation:5-9 somites, RNA in situ) PMID:18489000
- admp: (Gastrula:75%-epiboly, RNA in situ) PMID:11862464
- agbl5 (AGBL carboxypeptidase 5): (Segmentation:5-9 somites, RNA in situ); (Segmentation:10-13 somites, RNA in situ); 1 more
- ak4: (Segmentation:5-9 somites, RNA in situ); (Segmentation:1-4 somites, RNA in situ); 1 more
- aldocb: (Segmentation:5-9 somites, RNA in situ); (Segmentation:10-13 somites, RNA in situ); 1 more
- apela (apelin receptor early endogenous ligand): (Segmentation:5-9 somites, RNA in situ) PMID:31223282; (Gastrula:Bud, RNA in situ) PMID:31223282
- apln (apelin): (Segmentation:5-9 somites, RNA in situ) PMID:31223282; (Segmentation:5-9 somites, RNA in situ) PMID:17336906; 2 more
- aplnra: (Gastrula:Bud, RNA in situ) PMID:31223282
- aplnrb: (Gastrula:Bud, RNA in situ) PMID:31223282
- appa: (Gastrula:75%-epiboly, RNA in situ) PMID:11862463
- appb: (Segmentation:1-4 somites, RNA in situ) PMID:23850871; (Gastrula:75%-epiboly, RNA in situ) PMID:11862463
- arcn1b: (Gastrula:75%-epiboly, RNA in situ); (Gastrula:Germ-ring, RNA in situ); 4 more
- arf5: (Gastrula:90%-epiboly, RNA in situ); (Gastrula:50%-epiboly, RNA in situ); 4 more
- arhgap17a: (Segmentation:10-13 somites, RNA in situ); (Segmentation:1-4 somites, RNA in situ); 1 more
- arl1: (Gastrula:Germ-ring, RNA in situ); (Gastrula:75%-epiboly, RNA in situ); 4 more
- arl4aa: (Gastrula:Germ-ring, RNA in situ); (Segmentation:5-9 somites, RNA in situ); 7 more
- arl4ab: (Gastrula:50%-epiboly, RNA in situ); (Gastrula:Bud, RNA in situ); 4 more
- arrb2b: (Segmentation:5-9 somites, RNA in situ) PMID:22791893; (Segmentation:5-9 somites, RNA in situ); 2 more
- atp2a2b: (Gastrula:Bud, RNA in situ); (Gastrula:90%-epiboly, RNA in situ); 4 more
- b3gnt7: (Segmentation:1-4 somites, RNA in situ); (Segmentation:10-13 somites, RNA in situ); 1 more
- bhik (bhikhari): (Gastrula:Shield, RNA in situ); (Gastrula:75%-epiboly, RNA in situ); 7 more
- bmp2b: (Gastrula:90%-epiboly, RNA in situ); (Gastrula:Germ-ring, RNA in situ); 4 more
- bnip4: (Gastrula:Germ-ring, RNA in situ); (Gastrula:90%-epiboly, RNA in situ); 4 more
- calm2a: (Gastrula:75%-epiboly, RNA in situ); (Gastrula:90%-epiboly, RNA in situ); 4 more
- calr3a: (Gastrula:Germ-ring, RNA in situ); (Gastrula:50%-epiboly, RNA in situ); 4 more
- calr3b: (Gastrula:Shield, RNA in situ); (Gastrula:Germ-ring, RNA in situ); 4 more
- calub: (Gastrula:Bud, RNA in situ); (Gastrula:Germ-ring, RNA in situ); 4 more
- casp3a: (Gastrula:75%-epiboly, RNA in situ) PMID:16888647
- casp8 (caspase 8, apoptosis-related cysteine peptidase): (Gastrula:75%-epiboly, RNA in situ) PMID:16888647
- cbsb: (Gastrula:Bud, RNA in situ) PMID:29503817
- ccdc191: (Gastrula:Germ-ring, RNA in situ); (Gastrula:50%-epiboly, RNA in situ); 4 more
- ccdc24: (Segmentation:1-4 somites, RNA in situ); (Segmentation:10-13 somites, RNA in situ); 1 more
- ccn2b (cellular communication network factor 2b): (Segmentation:5-9 somites, RNA in situ) PMID:20503371
- ccnjl: (Segmentation:5-9 somites, RNA in situ); (Segmentation:1-4 somites, RNA in situ); 1 more
- cdc25b: (Gastrula:90%-epiboly, RNA in situ); (Gastrula:75%-epiboly, RNA in situ); 4 more
- cdh7a: (Segmentation:5-9 somites, RNA in situ) PMID:16774849
- cdkn1bb: (Segmentation:1-4 somites, RNA in situ); (Segmentation:5-9 somites, RNA in situ); 1 more
- cdkn1ca: (Gastrula:50%-epiboly, RNA in situ); (Gastrula:Shield, RNA in situ); 4 more
- cdon: (Gastrula:90%-epiboly, RNA in situ) PMID:25001599; (Gastrula:75%-epiboly, RNA in situ) PMID:25001599; 2 more
- celsr1a: (Segmentation:1-4 somites, RNA in situ) PMID:15882862; (Segmentation:5-9 somites, RNA in situ) PMID:15882862
- cfap298: (Gastrula:50%-epiboly, RNA in situ); (Gastrula:Bud, RNA in situ); 4 more
- chl1a: (Segmentation:1-4 somites, RNA in situ) PMID:32902807
- chrd: (Gastrula:75%-epiboly, RNA in situ) PMID:9441687; (Gastrula:75%-epiboly, RNA in situ) PMID:19091770; 3 more
- cib1: (Segmentation:5-9 somites, RNA in situ); (Segmentation:10-13 somites, RNA in situ); 1 more
- cited4b: (Gastrula:90%-epiboly, RNA in situ); (Gastrula:Germ-ring, RNA in situ); 4 more
- clic4: (Gastrula:Bud, RNA in situ); (Gastrula:Germ-ring, RNA in situ); 4 more
- clstn1: (Gastrula:Germ-ring, RNA in situ); (Gastrula:75%-epiboly, RNA in situ); 4 more
- cnp: (Gastrula:Shield, RNA in situ); (Gastrula:Germ-ring, RNA in situ); 4 more
- col11a1a (collagen, type XI, alpha 1a): (Gastrula:Bud, RNA in situ) PMID:32872105
- col11a1b: (Gastrula:Bud, RNA in situ) PMID:32872105
- col14a1a: (Segmentation:5-9 somites, RNA in situ); (Segmentation:10-13 somites, RNA in situ); 1 more
- col2a1a: (Segmentation:1-4 somites, RNA in situ) PMID:21723274
- col2a1b: (Segmentation:1-4 somites, RNA in situ) PMID:21723274
- col9a2: (Segmentation:5-9 somites, RNA in situ); (Segmentation:10-13 somites, RNA in situ); 1 more
- copa: (Segmentation:5-9 somites, RNA in situ); (Segmentation:10-13 somites, RNA in situ); 1 more
- copb1 (coat protein complex I subunit beta 1): (Gastrula:75%-epiboly, RNA in situ); (Gastrula:Germ-ring, RNA in situ); 4 more
- copb2: (Gastrula:90%-epiboly, RNA in situ); (Gastrula:Bud, RNA in situ); 4 more
- copg2: (Gastrula:50%-epiboly, RNA in situ); (Gastrula:Bud, RNA in situ); 4 more
- crim1: (Gastrula:50%-epiboly, RNA in situ) PMID:16524703; (Gastrula:75%-epiboly, RNA in situ) PMID:16524703; 2 more
- csnk1db (casein kinase 1, delta b): (Gastrula:75%-epiboly, RNA in situ); (Gastrula:Germ-ring, RNA in situ); 4 more
- csrnp1b: (Gastrula:Germ-ring, RNA in situ); (Gastrula:90%-epiboly, RNA in situ); 4 more
- csrp1a: (Gastrula:Germ-ring, RNA in situ); (Gastrula:Shield, RNA in situ); 4 more
- cth1: (Gastrula:Shield, RNA in situ); (Gastrula:90%-epiboly, RNA in situ); 4 more
- cthrc1a: (Gastrula:75%-epiboly, RNA in situ) PMID:31077712
- daam1b (dishevelled associated activator of morphogenesis 1b): (Gastrula:Germ-ring, RNA in situ); (Gastrula:50%-epiboly, RNA in situ); 4 more
- dcun1d2a: (Segmentation:10-13 somites, RNA in situ); (Segmentation:5-9 somites, RNA in situ); 1 more
- ddost: (Gastrula:Shield, RNA in situ); (Gastrula:75%-epiboly, RNA in situ); 4 more
- dhrs3b: (Segmentation:5-9 somites, RNA in situ); (Gastrula:Germ-ring, RNA in situ); 7 more
- dmd: (Gastrula:75%-epiboly, RNA in situ); (Gastrula:90%-epiboly, RNA in situ); 4 more
- dmrt2a: (Gastrula:Bud, RNA in situ) PMID:18358846
- dnajc3a: (Gastrula:Bud, RNA in situ); (Gastrula:50%-epiboly, RNA in situ); 4 more
- drc1: (Segmentation:10-13 somites, RNA in situ); (Segmentation:5-9 somites, RNA in situ); 1 more
- dusp4: (Gastrula:Bud, RNA in situ); (Gastrula:90%-epiboly, RNA in situ); 4 more
- e2f8 (E2F transcription factor 8): (Gastrula:Bud, RNA in situ); (Gastrula:90%-epiboly, RNA in situ); 4 more
- efnb3b: (Segmentation:1-4 somites, RNA in situ); (Segmentation:5-9 somites, RNA in situ); 1 more
- elob: (Segmentation:10-13 somites, RNA in situ); (Gastrula:75%-epiboly, RNA in situ); 7 more
- elovl6: (Segmentation:1-4 somites, RNA in situ); (Segmentation:5-9 somites, RNA in situ); 1 more
- eno1a: (Segmentation:10-13 somites, RNA in situ); (Segmentation:5-9 somites, RNA in situ); 1 more
- enpp2: (Gastrula:Bud, RNA in situ) PMID:27883058
- epha4a: (Gastrula:90%-epiboly, RNA in situ); (Gastrula:Shield, RNA in situ); 4 more
- epha4b: (Gastrula:75%-epiboly, RNA in situ) PMID:8149909
- ephb4a (eph receptor B4a): (Gastrula:90%-epiboly, RNA in situ); (Gastrula:Germ-ring, RNA in situ); 4 more
- erlec1: (Gastrula:75%-epiboly, RNA in situ); (Gastrula:90%-epiboly, RNA in situ); 4 more
- etv4: (Gastrula:75%-epiboly, RNA in situ); (Gastrula:Germ-ring, RNA in situ); 4 more
- etv5a: (Gastrula:75%-epiboly, RNA in situ); (Gastrula:50%-epiboly, RNA in situ); 4 more
- fadd: (Gastrula:75%-epiboly, RNA in situ) PMID:16888647
- fgf4 (fibroblast growth factor 4): (Segmentation:10-13 somites, RNA in situ); (Segmentation:5-9 somites, RNA in situ); 1 more
- fgf6a: (Gastrula:Bud, RNA in situ); (Gastrula:90%-epiboly, RNA in situ); 4 more
- fgf8a: (Gastrula:75%-epiboly, RNA in situ); (Segmentation:10-13 somites, RNA in situ); 7 more
- fgfrl1a: (Segmentation:5-9 somites, RNA in situ); (Segmentation:1-4 somites, RNA in situ); 1 more
- fignl2: (Segmentation:5-9 somites, RNA in situ) PMID:33069857
- flot1b: (Segmentation:10-13 somites, RNA in situ); (Segmentation:5-9 somites, RNA in situ); 1 more
- fn1a: (Segmentation:10-13 somites, RNA in situ); (Segmentation:5-9 somites, RNA in situ); 1 more
- foxa2: (Gastrula:Shield, RNA in situ) PMID:16198294; (Segmentation:5-9 somites, RNA in situ) PMID:22113051; 1 more
- foxb1b: (Segmentation:1-4 somites, RNA in situ); (Segmentation:5-9 somites, RNA in situ); 1 more
- foxj1a: (Gastrula:Bud, RNA in situ) PMID:19284996
- foxj1b: (Gastrula:Bud, RNA in situ) PMID:19284996
- fras1: (Segmentation:5-9 somites, RNA in situ) PMID:18816440
- fsta (follistatin a): (Gastrula:Bud, RNA in situ); (Gastrula:Germ-ring, RNA in situ); 4 more
- fstl1b: (Segmentation:5-9 somites, RNA in situ); (Gastrula:Bud, RNA in situ)
- fxyd3: (Segmentation:1-4 somites, RNA in situ); (Segmentation:10-13 somites, RNA in situ); 1 more
- gadd45ab: (Segmentation:1-4 somites, RNA in situ); (Segmentation:5-9 somites, RNA in situ); 1 more
- gadd45ba: (Gastrula:50%-epiboly, RNA in situ); (Gastrula:75%-epiboly, RNA in situ); 4 more
- gdf6a: (Gastrula:Bud, RNA in situ) PMID:7734395
- ggcx: (Gastrula:Shield, RNA in situ); (Gastrula:90%-epiboly, RNA in situ); 4 more
- gli1: (Gastrula:90%-epiboly, RNA in situ); (Gastrula:75%-epiboly, RNA in situ); 4 more
- gmppab: (Gastrula:50%-epiboly, RNA in situ); (Gastrula:75%-epiboly, RNA in situ); 4 more
- gnav1: (Segmentation:5-9 somites, RNA in situ) PMID:38727814
- golga5: (Gastrula:50%-epiboly, RNA in situ); (Gastrula:Bud, RNA in situ); 4 more
- golgb1: (Gastrula:Germ-ring, RNA in situ); (Gastrula:Bud, RNA in situ); 4 more
- gorasp1a: (Gastrula:Germ-ring, RNA in situ); (Gastrula:Bud, RNA in situ); 4 more
- gpr22a: (Segmentation:1-4 somites, RNA in situ) PMID:25335082; (Gastrula:Bud, RNA in situ) PMID:25335082; 1 more
- gpt2: (Gastrula:75%-epiboly, RNA in situ); (Gastrula:50%-epiboly, RNA in situ); 4 more
- gsc: (Gastrula:50%-epiboly, RNA in situ); (Gastrula:Shield, RNA in situ) PMID:12702646; 7 more
- hdlbpa: (Gastrula:Bud, RNA in situ); (Gastrula:50%-epiboly, RNA in situ); 4 more
- hdr: (Segmentation:5-9 somites, RNA in situ); (Segmentation:10-13 somites, RNA in situ); 1 more
- hes1: (Gastrula:50%-epiboly, RNA in situ); (Gastrula:90%-epiboly, RNA in situ); 4 more
- hes4: (Gastrula:90%-epiboly, RNA in situ) PMID:15739223; (Segmentation:1-4 somites, RNA in situ) PMID:15739223; 1 more
- hexa: (Segmentation:5-9 somites, RNA in situ); (Segmentation:1-4 somites, RNA in situ); 1 more
- hgfa (hepatocyte growth factor a): (Gastrula:90%-epiboly, RNA in situ) PMID:19035351
- hhip: (Gastrula:Bud, RNA in situ) PMID:16765934
- higd1a: (Gastrula:Bud, RNA in situ); (Gastrula:Shield, RNA in situ); 4 more
- hlx1: (Gastrula:Bud, RNA in situ) PMID:25619648
- hm13: (Gastrula:75%-epiboly, RNA in situ); (Gastrula:90%-epiboly, RNA in situ); 4 more
- hmcn1: (Segmentation:1-4 somites, RNA in situ); (Gastrula:75%-epiboly, RNA in situ); 7 more
- hmcn2: (Segmentation:5-9 somites, RNA in situ); (Segmentation:10-13 somites, RNA in situ); 1 more
- hmgb1b: (Gastrula:Bud, RNA in situ) PMID:20804857
- hmgb2b: (Gastrula:Bud, RNA in situ) PMID:20804857
- hmgb3a (high mobility group box 3a): (Gastrula:Bud, RNA in situ) PMID:20804857
- homeza (homeobox and leucine zipper encoding a): (Gastrula:Shield, RNA in situ); (Gastrula:90%-epiboly, RNA in situ); 7 more
- hoxb1b: (Gastrula:Bud, RNA in situ) PMID:8631251
- hoxc1a: (Segmentation:5-9 somites, RNA in situ); (Segmentation:10-13 somites, RNA in situ); 1 more
- hoxc8a (homeobox C8a): (Segmentation:1-4 somites, RNA in situ); (Segmentation:10-13 somites, RNA in situ); 1 more
- hsp90b1: (Gastrula:50%-epiboly, RNA in situ); (Gastrula:90%-epiboly, RNA in situ); 5 more
- hspa5: (Gastrula:90%-epiboly, RNA in situ); (Gastrula:50%-epiboly, RNA in situ); 4 more
- ihhb: (Segmentation:5-9 somites, RNA in situ) PMID:22113051
- il17rd: (Gastrula:75%-epiboly, RNA in situ); (Gastrula:Shield, RNA in situ); 7 more
- im:6910558: (Gastrula:Bud, RNA in situ); (Gastrula:Shield, RNA in situ); 4 more
- im:7150401: (Gastrula:75%-epiboly, RNA in situ); (Gastrula:Germ-ring, RNA in situ); 4 more
- im:7155584: (Gastrula:90%-epiboly, RNA in situ); (Gastrula:75%-epiboly, RNA in situ); 4 more
- im:7158514: (Segmentation:5-9 somites, RNA in situ); (Segmentation:10-13 somites, RNA in situ); 1 more
- inka1a: (Gastrula:Shield, RNA in situ); (Gastrula:50%-epiboly, RNA in situ); 4 more
- ip6k2a: (Gastrula:75%-epiboly, RNA in situ) PMID:20980661; (Gastrula:75%-epiboly, RNA in situ); 5 more
- irf4b: (Segmentation:10-13 somites, RNA in situ); (Segmentation:5-9 somites, RNA in situ); 1 more
- irx3a: (Gastrula:Bud, RNA in situ); (Gastrula:50%-epiboly, RNA in situ); 4 more
- itgav: (Gastrula:75%-epiboly, RNA in situ) PMID:20843856
- itgb1b: (Gastrula:Bud, RNA in situ); (Gastrula:90%-epiboly, RNA in situ); 6 more
- jpt2: (Gastrula:75%-epiboly, RNA in situ); (Gastrula:50%-epiboly, RNA in situ); 4 more
- jun: (Segmentation:5-9 somites, RNA in situ); (Segmentation:10-13 somites, RNA in situ); 1 more
- kdelr2a: (Gastrula:Shield, RNA in situ); (Gastrula:75%-epiboly, RNA in situ); 4 more
- kdr: (Gastrula:Bud, RNA in situ) PMID:17722983
- kiaa0319: (Segmentation:5-9 somites, RNA in situ) PMID:30950042
- kiaa0319l: (Segmentation:5-9 somites, RNA in situ) PMID:30950042
- kirrel2: (Gastrula:Bud, RNA in situ); (Segmentation:1-4 somites, RNA in situ); 7 more
- krtcap2 (keratinocyte associated protein 2): (Gastrula:75%-epiboly, RNA in situ); (Gastrula:90%-epiboly, RNA in situ); 4 more
- lamb1a: (Segmentation:1-4 somites, RNA in situ); (Segmentation:10-13 somites, RNA in situ); 1 more
- large1 (LARGE xylosyl- and glucuronyltransferase 1): (Gastrula:Bud, RNA in situ) PMID:18632251
- ldlrap1a: (Segmentation:10-13 somites, RNA in situ); (Segmentation:5-9 somites, RNA in situ); 1 more
- lft1: (Gastrula:75%-epiboly, RNA in situ) PMID:29215332; (Gastrula:75%-epiboly, RNA in situ); 12 more
- lft2: (Gastrula:Germ-ring, RNA in situ); (Segmentation:10-13 somites, RNA in situ); 8 more
- lhx1a: (Gastrula:Germ-ring, RNA in situ); (Gastrula:50%-epiboly, RNA in situ); 4 more
- lman1: (Gastrula:Bud, RNA in situ); (Gastrula:50%-epiboly, RNA in situ); 7 more
- lmx1ba: (Gastrula:Bud, RNA in situ) PMID:15944182
- lmx1bb: (Gastrula:Bud, RNA in situ) PMID:15944182; (Segmentation:1-4 somites, RNA in situ) PMID:15944182
- loxl3b: (Gastrula:90%-epiboly, RNA in situ); (Gastrula:Germ-ring, RNA in situ); 4 more
- lpar2a: (Gastrula:Bud, RNA in situ) PMID:27883058
- lpar2b: (Gastrula:Bud, RNA in situ) PMID:27883058
- lpar3: (Gastrula:Bud, RNA in situ) PMID:27883058
- lpp: (Gastrula:Bud, RNA in situ) PMID:18582857
- lratd1: (Segmentation:5-9 somites, RNA in situ); (Segmentation:1-4 somites, RNA in situ); 1 more
- lrig1: (Gastrula:Bud, RNA in situ); (Gastrula:90%-epiboly, RNA in situ); 4 more
- lrrc59: (Gastrula:50%-epiboly, RNA in situ); (Gastrula:Germ-ring, RNA in situ); 4 more
- lrrc8da: (Gastrula:Bud, RNA in situ); (Gastrula:75%-epiboly, RNA in situ); 4 more
- lysmd3: (Gastrula:Shield, RNA in situ); (Gastrula:Germ-ring, RNA in situ); 4 more
- manf: (Gastrula:75%-epiboly, RNA in situ); (Gastrula:50%-epiboly, RNA in situ); 4 more
- mbtps1: (Gastrula:Bud, RNA in situ) PMID:14612568
- metrnla (meteorin like, glial cell differentiation regulator a): (Segmentation:1-4 somites, RNA in situ); (Segmentation:10-13 somites, RNA in situ); 1 more
- mfsd2aa: (Gastrula:Germ-ring, RNA in situ); (Gastrula:90%-epiboly, RNA in situ); 4 more
- midn: (Gastrula:75%-epiboly, RNA in situ); (Gastrula:50%-epiboly, RNA in situ); 7 more
- mmp14a: (Gastrula:Bud, RNA in situ) PMID:18423448
- mmp14b: (Gastrula:Bud, RNA in situ) PMID:18423448
- mn1b: (Gastrula:75%-epiboly, RNA in situ); (Gastrula:Germ-ring, RNA in situ); 4 more
- mns1: (Gastrula:50%-epiboly, RNA in situ); (Gastrula:Germ-ring, RNA in situ); 4 more
- mpv17 (mitochondrial inner membrane protein MPV17): (Gastrula:Germ-ring, RNA in situ); (Gastrula:90%-epiboly, RNA in situ); 4 more
- mylipa: (Gastrula:Germ-ring, RNA in situ); (Gastrula:90%-epiboly, RNA in situ); 4 more
- myo3a: (Gastrula:75%-epiboly, RNA in situ); (Gastrula:Bud, RNA in situ); 4 more
- n4bp2: (Segmentation:10-13 somites, RNA in situ); (Segmentation:1-4 somites, RNA in situ); 1 more
- nansa: (Gastrula:Shield, RNA in situ); (Gastrula:50%-epiboly, RNA in situ); 4 more
- ncoa1: (Gastrula:Shield, RNA in situ); (Segmentation:10-13 somites, RNA in situ); 7 more
- ndfip1: (Segmentation:10-13 somites, RNA in situ); (Segmentation:1-4 somites, RNA in situ); 1 more
- ndr2: (Gastrula:75%-epiboly, RNA in situ) PMID:29488319; (Gastrula:75%-epiboly, RNA in situ) PMID:29215332
- nid2a: (Gastrula:Shield, RNA in situ); (Gastrula:Bud, RNA in situ); 4 more
- nkx1-2a: (Gastrula:Bud, RNA in situ); (Gastrula:Germ-ring, RNA in situ); 4 more
- nme4: (Gastrula:Germ-ring, RNA in situ); (Gastrula:90%-epiboly, RNA in situ); 4 more
- nos1apa: (Segmentation:5-9 somites, RNA in situ); (Segmentation:1-4 somites, RNA in situ); 1 more
- notch1a: (Segmentation:1-4 somites, RNA in situ) PMID:9425132; (Gastrula:Bud, RNA in situ) PMID:9425132; 1 more
- noto (notochord homeobox): (Gastrula:75%-epiboly, RNA in situ) PMID:23992145; (Gastrula:75%-epiboly, RNA in situ) PMID:29215332
- notum1a: (Gastrula:Bud, RNA in situ) PMID:22669824
- nr2f6b: (Segmentation:5-9 somites, RNA in situ); (Segmentation:10-13 somites, RNA in situ); 1 more
- nr4a1: (Segmentation:5-9 somites, RNA in situ); (Segmentation:10-13 somites, RNA in situ); 1 more
- nr6a1a: (Gastrula:Bud, RNA in situ) PMID:41733738; (Segmentation:5-9 somites, RNA in situ) PMID:41733738
- ntd5: (Gastrula:Shield, RNA in situ); (Gastrula:Germ-ring, RNA in situ); 4 more
- nucb2a: (Segmentation:10-13 somites, RNA in situ); (Segmentation:5-9 somites, RNA in situ); 1 more
- nudt9: (Gastrula:50%-epiboly, RNA in situ); (Gastrula:Germ-ring, RNA in situ); 4 more
- olig4: (Gastrula:90%-epiboly, RNA in situ) PMID:19425111
- optc: (Segmentation:5-9 somites, RNA in situ); (Gastrula:Bud, RNA in situ)
- ostc: (Gastrula:75%-epiboly, RNA in situ); (Gastrula:Bud, RNA in situ); 4 more
- otx1: (Gastrula:90%-epiboly, RNA in situ); (Gastrula:50%-epiboly, RNA in situ); 4 more
- otx2a: (Gastrula:50%-epiboly, RNA in situ); (Gastrula:75%-epiboly, RNA in situ); 4 more
- p3h3: (Segmentation:5-9 somites, RNA in situ); (Segmentation:10-13 somites, RNA in situ); 1 more
- p4ha2: (Gastrula:Germ-ring, RNA in situ); (Gastrula:90%-epiboly, RNA in situ); 7 more
- pacrg: (Segmentation:1-4 somites, RNA in situ); (Segmentation:10-13 somites, RNA in situ); 1 more
- pacsin2: (Gastrula:Germ-ring, RNA in situ); (Gastrula:50%-epiboly, RNA in situ); 4 more
- pak2a: (Segmentation:10-13 somites, RNA in situ); (Segmentation:5-9 somites, RNA in situ); 1 more
- pald1a: (Gastrula:75%-epiboly, RNA in situ); (Gastrula:Shield, RNA in situ); 4 more
- papss2b: (Gastrula:Shield, RNA in situ); (Gastrula:75%-epiboly, RNA in situ); 4 more
- pard6gb (par-6 family cell polarity regulator gamma b): (Gastrula:Germ-ring, RNA in situ); (Gastrula:75%-epiboly, RNA in situ); 4 more
- parp3: (Gastrula:Germ-ring, RNA in situ); (Gastrula:Bud, RNA in situ); 4 more
- pax6b (paired box 6b): (Gastrula:Bud, RNA in situ) PMID:19757379
- pcdh18a (protocadherin 18a): (Segmentation:1-4 somites, RNA in situ) PMID:18468594; (Gastrula:Bud, RNA in situ) PMID:18468594
- pdap1b: (Gastrula:Bud, RNA in situ); (Gastrula:Shield, RNA in situ); 4 more
- pdia3: (Gastrula:75%-epiboly, RNA in situ); (Gastrula:Bud, RNA in situ); 4 more
- pdia6: (Gastrula:50%-epiboly, RNA in situ); (Gastrula:Shield, RNA in situ); 4 more
- pgd: (Segmentation:10-13 somites, RNA in situ); (Segmentation:1-4 somites, RNA in situ); 1 more
- pik3c2a: (Gastrula:90%-epiboly, RNA in situ); (Gastrula:50%-epiboly, RNA in situ); 4 more
- piwil2 (piwi-like RNA-mediated gene silencing 2): (Gastrula:75%-epiboly, immunohistochemistry) PMID:20007318; (Gastrula:Bud, immunohistochemistry) PMID:20007318; 2 more
- plod3: (Gastrula:Shield, RNA in situ); (Gastrula:75%-epiboly, RNA in situ); 4 more
- pmm2: (Gastrula:Shield, RNA in situ); (Gastrula:75%-epiboly, RNA in situ); 4 more
- pomgnt1 (protein O-linked mannose N-acetylglucosaminyltransferase 1 (beta 1,2-)): (Segmentation:1-4 somites, RNA in situ) PMID:18632251
- ppib: (Gastrula:Germ-ring, RNA in situ); (Gastrula:50%-epiboly, RNA in situ); 7 more
- preb: (Gastrula:50%-epiboly, RNA in situ); (Gastrula:90%-epiboly, RNA in situ); 4 more
- prickle1a (prickle homolog 1a): (Gastrula:Bud, RNA in situ) PMID:12874125; (Gastrula:90%-epiboly, RNA in situ) PMID:12874125
- prickle2b: (Gastrula:Shield, RNA in situ); (Gastrula:Germ-ring, RNA in situ); 4 more
- prkaa1: (Gastrula:90%-epiboly, RNA in situ); (Gastrula:Germ-ring, RNA in situ); 4 more
- prrc1: (Gastrula:Shield, RNA in situ); (Gastrula:Bud, RNA in situ); 4 more
- ptbp1b: (Gastrula:Bud, RNA in situ); (Gastrula:Germ-ring, RNA in situ); 4 more
- ptch2: (Segmentation:1-4 somites, RNA in situ); (Segmentation:5-9 somites, RNA in situ); 1 more
- ptprk (protein tyrosine phosphatase receptor type K): (Segmentation:1-4 somites, RNA in situ); (Segmentation:10-13 somites, RNA in situ); 1 more
- rab14: (Gastrula:Bud, RNA in situ); (Gastrula:Germ-ring, RNA in situ); 4 more
- rabl6a: (Gastrula:Shield, RNA in situ); (Gastrula:Bud, RNA in situ); 4 more
- rasgef1ba: (Gastrula:50%-epiboly, RNA in situ); (Gastrula:Germ-ring, RNA in situ); 4 more
- rasl11b: (Gastrula:75%-epiboly, RNA in situ); (Gastrula:Germ-ring, RNA in situ); 4 more
- rbp5: (Segmentation:10-13 somites, RNA in situ); (Segmentation:1-4 somites, RNA in situ); 1 more
- rdh10b: (Gastrula:50%-epiboly, RNA in situ); (Gastrula:Bud, RNA in situ); 4 more
- relt: (Gastrula:Shield, RNA in situ); (Gastrula:Germ-ring, RNA in situ); 4 more
- rfx2: (Gastrula:Shield, RNA in situ); (Gastrula:90%-epiboly, RNA in situ); 4 more
- rhpn2: (Gastrula:90%-epiboly, RNA in situ); (Gastrula:50%-epiboly, RNA in situ); 4 more
- riok3: (Segmentation:10-13 somites, RNA in situ); (Segmentation:5-9 somites, RNA in situ); 1 more
- rnasel1: (Segmentation:1-4 somites, RNA in situ) PMID:18852033; (Gastrula:Shield, RNA in situ) PMID:18852033
- rrbp1a (ribosome binding protein 1a): (Gastrula:Germ-ring, RNA in situ); (Gastrula:Bud, RNA in situ); 4 more
- rrbp1b: (Gastrula:Bud, RNA in situ); (Gastrula:Germ-ring, RNA in situ); 4 more
- rrp36: (Gastrula:Shield, RNA in situ); (Gastrula:Bud, RNA in situ); 4 more
- rtca: (Gastrula:75%-epiboly, RNA in situ); (Gastrula:Germ-ring, RNA in situ); 4 more
- sall1a (spalt-like transcription factor 1a): (Gastrula:50%-epiboly, RNA in situ); (Gastrula:Bud, RNA in situ); 4 more
- sb:cb1050: (Segmentation:1-4 somites, RNA in situ); (Segmentation:5-9 somites, RNA in situ); 1 more
- sb:cb166: (Gastrula:75%-epiboly, RNA in situ); (Gastrula:Bud, RNA in situ); 4 more
- sb:cb461: (Gastrula:Shield, RNA in situ); (Gastrula:90%-epiboly, RNA in situ); 4 more
- sb:cb652: (Gastrula:75%-epiboly, RNA in situ); (Gastrula:Germ-ring, RNA in situ); 4 more
- sb:eu538: (Gastrula:Germ-ring, RNA in situ); (Gastrula:50%-epiboly, RNA in situ); 4 more
- sec31a: (Gastrula:75%-epiboly, RNA in situ); (Gastrula:90%-epiboly, RNA in situ); 4 more
- sec61a1a: (Segmentation:5-9 somites, RNA in situ); (Segmentation:10-13 somites, RNA in situ); 2 more
- sec61a1b: (Gastrula:Germ-ring, RNA in situ); (Gastrula:Shield, RNA in situ); 5 more
- sec61b: (Gastrula:50%-epiboly, RNA in situ); (Gastrula:90%-epiboly, RNA in situ); 4 more
- sec61g: (Gastrula:Shield, RNA in situ); (Gastrula:Bud, RNA in situ); 4 more
- selenof: (Gastrula:50%-epiboly, RNA in situ); (Gastrula:Bud, RNA in situ); 4 more
- selenon: (Gastrula:90%-epiboly, RNA in situ); (Gastrula:50%-epiboly, RNA in situ); 4 more
- selenop2: (Gastrula:Shield, RNA in situ); (Gastrula:75%-epiboly, RNA in situ); 4 more
- selenot1a: (Segmentation:1-4 somites, RNA in situ); (Segmentation:10-13 somites, RNA in situ); 1 more
- selenot2: (Gastrula:90%-epiboly, RNA in situ); (Gastrula:Shield, RNA in situ); 4 more
- septin6: (Gastrula:75%-epiboly, RNA in situ) PMID:24469395; (Gastrula:90%-epiboly, RNA in situ) PMID:24469395
- septin9a: (Gastrula:50%-epiboly, RNA in situ); (Gastrula:Germ-ring, RNA in situ); 7 more
- serp1: (Segmentation:1-4 somites, RNA in situ); (Gastrula:75%-epiboly, RNA in situ); 7 more
- sesn3: (Segmentation:1-4 somites, RNA in situ); (Segmentation:5-9 somites, RNA in situ); 1 more
- sfrp2: (Segmentation:5-9 somites, RNA in situ); (Segmentation:1-4 somites, RNA in situ); 1 more
- shha: (Gastrula:75%-epiboly, RNA in situ) PMID:25001599; (Gastrula:90%-epiboly, RNA in situ) PMID:12091302; 10 more
- shhb: (Gastrula:Germ-ring, RNA in situ); (Gastrula:50%-epiboly, RNA in situ); 5 more
- si:dkey-40c11.2: (Segmentation:1-4 somites, RNA in situ); (Segmentation:10-13 somites, RNA in situ); 1 more
- sipa1l1: (Gastrula:Shield, RNA in situ); (Gastrula:Bud, RNA in situ); 4 more
- slc16a3b: (Segmentation:10-13 somites, RNA in situ); (Segmentation:1-4 somites, RNA in situ); 1 more
- slc17a5: (Gastrula:Shield, RNA in situ); (Gastrula:Germ-ring, RNA in situ); 4 more
- slc17a9b: (Gastrula:Germ-ring, RNA in situ); (Gastrula:Shield, RNA in situ); 4 more
- slc35a3b: (Gastrula:75%-epiboly, RNA in situ); (Gastrula:Shield, RNA in situ); 4 more
- slc43a1a: (Gastrula:Bud, RNA in situ); (Gastrula:75%-epiboly, RNA in situ); 4 more
- slc7a6os: (Gastrula:Bud, RNA in situ) PMID:25803583
- smad10a: (Gastrula:Bud, RNA in situ); (Gastrula:50%-epiboly, RNA in situ); 4 more
- smad7: (Gastrula:75%-epiboly, RNA in situ) PMID:12112463
- smc3: (Segmentation:5-9 somites, RNA in situ) PMID:17081288
- smurf1: (Gastrula:Germ-ring, RNA in situ); (Gastrula:90%-epiboly, RNA in situ); 4 more
- snai2: (Gastrula:75%-epiboly, RNA in situ); (Gastrula:90%-epiboly, RNA in situ); 4 more
- sox11a: (Segmentation:1-4 somites, RNA in situ) PMID:10741422
- sox11b (SRY-box transcription factor 11b): (Segmentation:1-4 somites, RNA in situ) PMID:10741422
- spon1b: (Segmentation:10-13 somites, RNA in situ); (Segmentation:5-9 somites, RNA in situ); 1 more
- ssr1: (Gastrula:90%-epiboly, RNA in situ); (Gastrula:Shield, RNA in situ); 4 more
- ssr3: (Gastrula:Shield, RNA in situ); (Gastrula:50%-epiboly, RNA in situ); 4 more
- ssr4: (Gastrula:Bud, RNA in situ); (Gastrula:Germ-ring, RNA in situ); 4 more
- stab1: (Gastrula:50%-epiboly, RNA in situ); (Gastrula:Bud, RNA in situ); 4 more
- stk40: (Gastrula:75%-epiboly, RNA in situ); (Gastrula:50%-epiboly, RNA in situ); 7 more
- stox1 (storkhead box 1): (Gastrula:90%-epiboly, RNA in situ); (Gastrula:Bud, RNA in situ); 4 more
- sucla2: (Gastrula:50%-epiboly, RNA in situ); (Gastrula:Germ-ring, RNA in situ); 4 more
- surf4l: (Gastrula:Germ-ring, RNA in situ); (Gastrula:50%-epiboly, RNA in situ); 4 more
- syne2b: (Gastrula:Bud, RNA in situ) PMID:34222245
- tbxta: (Gastrula:Bud, RNA in situ) PMID:28924386; (Gastrula:90%-epiboly, RNA in situ) PMID:28924386; 4 more
- tcf7l1a: (Gastrula:75%-epiboly, RNA in situ); (Gastrula:Germ-ring, RNA in situ); 4 more
- tdgf1: (Gastrula:Bud, RNA in situ); (Gastrula:Bud, RNA in situ) PMID:20133783; 6 more
- tjap1: (Gastrula:Bud, RNA in situ); (Gastrula:Shield, RNA in situ); 4 more
- tle3a: (Gastrula:90%-epiboly, RNA in situ); (Gastrula:Germ-ring, RNA in situ); 4 more
- tle3b: (Gastrula:Bud, RNA in situ); (Gastrula:Germ-ring, RNA in situ); 7 more
- tm9sf1: (Gastrula:75%-epiboly, RNA in situ); (Gastrula:50%-epiboly, RNA in situ); 4 more
- tmco1: (Gastrula:Germ-ring, RNA in situ); (Gastrula:Shield, RNA in situ); 4 more
- tmed10: (Gastrula:50%-epiboly, RNA in situ); (Gastrula:Germ-ring, RNA in situ); 4 more
- tmed9: (Gastrula:90%-epiboly, RNA in situ); (Gastrula:Bud, RNA in situ); 4 more
- tph1b: (Segmentation:5-9 somites, RNA in situ); (Segmentation:1-4 somites, RNA in situ); 1 more
- tpm3 (tropomyosin 3): (Segmentation:1-4 somites, RNA in situ); (Segmentation:10-13 somites, RNA in situ); 1 more
- tram1: (Gastrula:75%-epiboly, RNA in situ); (Gastrula:Germ-ring, RNA in situ); 4 more
- trip11: (Segmentation:5-9 somites, RNA in situ); (Gastrula:75%-epiboly, RNA in situ); 7 more
- tslig1: (Segmentation:1-4 somites, RNA in situ); (Segmentation:5-9 somites, RNA in situ); 1 more
- tuba1b: (Segmentation:5-9 somites, RNA in situ)
- tubb4ba: (Segmentation:5-9 somites, RNA in situ); (Segmentation:10-13 somites, RNA in situ); 1 more
- ufm1: (Gastrula:75%-epiboly, RNA in situ); (Gastrula:Shield, RNA in situ); 4 more
- ugdh: (Gastrula:Bud, RNA in situ); (Gastrula:90%-epiboly, RNA in situ); 7 more
- uqcrfs1: (Gastrula:Bud, RNA in situ); (Gastrula:75%-epiboly, RNA in situ); 4 more
- vasna (vasorin a): (Segmentation:5-9 somites, RNA in situ) PMID:16125671
- vim: (Segmentation:10-13 somites, RNA in situ); (Segmentation:1-4 somites, RNA in situ); 1 more
- vldlr: (Segmentation:10-13 somites, RNA in situ); (Segmentation:5-9 somites, RNA in situ); 2 more
- vtg3: (Gastrula:Shield, RNA in situ); (Gastrula:75%-epiboly, RNA in situ); 4 more
- xbp1: (Gastrula:Germ-ring, RNA in situ); (Gastrula:50%-epiboly, RNA in situ); 4 more
- ypel1: (Segmentation:1-4 somites, RNA in situ); (Segmentation:10-13 somites, RNA in situ); 1 more
- zgc:92744: (Gastrula:Shield, RNA in situ); (Gastrula:50%-epiboly, RNA in situ); 4 more
- zic2a: (Gastrula:50%-epiboly, RNA in situ); (Gastrula:Shield, RNA in situ); 6 more
- zswim5 (zinc finger, SWIM-type containing 5): (Gastrula:Shield, RNA in situ); (Gastrula:75%-epiboly, RNA in situ); 4 more
